Embramine H1-Antihistamine Action
Mus musculus, SMPDB, Enrichment Map gene sets

Identifier: SMP0062622
Note: members projected from human orthologs

Genes (8):
Prkcb, Gnb1, Itpr1, Hrh1, Plcb1, Gng2, Nfkb1, Gnaq
